# negative regulation of chemokine (C-C motif) ligand 4 production

Organism: Mus musculus
Source: Gene Ontology annotations
Aspect: biological process
Evidence codes: IMP mutant phenotype

Any process that stops, prevents, or reduces the frequency, rate, or extent of production of chemokine (C-C motif) ligand 4.

Genes annotated directly (1):
- Arg2 (arginase type II): involved in, IMP PMID:27074721

Identifier: GO:0071644
Synonyms: negative regulation of CCL4 production; negative regulation of MIP-1b production
Parent terms: is a negative regulation of chemokine production; is a regulation of chemokine (C-C motif) ligand 4 production
Regulates: negatively regulates chemokine (C-C motif) ligand 4 production
